Organism: Sus scrofa
Source: Gene Ontology annotations
Aspect: biological process
Evidence codes: IEA electronic annotation

Genes annotated directly (1):
- GATA3 (GATA binding protein 3): involved in, IEA

GO term: regulation of cellular response to X-ray
Any process that modulates the frequency, rate or extent of cellular response to X-ray.
Identifier: GO:2000683
Synonyms: regulation of cellular response to X-ray radiation stimulus
Parent terms: is a regulation of response to stimulus; is a regulation of cellular process
Regulates: regulates cellular response to X-ray
